very-long-chain-acyl-CoA dehydrogenase activity (GO:0017099)
Homo sapiens, miEAA, GO Annotations indirect mature

microRNAs (6):
hsa-miR-31-3p hsa-miR-744-5p hsa-miR-193b-3p hsa-miR-124-3p hsa-miR-615-3p hsa-miR-1-3p
